negative regulation of dna damage response, signal transduction by p53 class mediator
Homo sapiens, Harmonizome dataset GO Biological Process Annotations

Any process that stops, prevents, or reduces the frequency, rate or extent of the cascade of processes induced by the cell cycle regulator phosphoprotein p53, or an equivalent protein, in response to the detection of DNA damage. (Gene Ontology, GO_0043518)

Link: http://amigo.geneontology.org/amigo/term/GO:0043518
Set type: biological process
Association: gene-biological process associations from curated gene annotations
Measurement: association by literature curation

Genes (12):
- SENP2 (SUMO specific peptidase 2)
- SNAI1 (snail family transcriptional repressor 1)
- MDM2 (MDM2 proto-oncogene)
- PSMD10 (proteasome 26S subunit, non-ATPase 10)
- MIF (macrophage migration inhibitory factor)
- TWIST1 (twist family bHLH transcription factor 1)
- SNAI2 (snail family transcriptional repressor 2)
- CD74 (CD74 molecule)
- DYRK1A (dual specificity tyrosine phosphorylation regulated kinase 1A)
- KDM1A (lysine demethylase 1A)
- SIRT1 (sirtuin 1)
- CD44 (CD44 molecule (IN blood group))
